# PRKD2

Organism: Homo sapiens
Source: Harmonizome dataset PhosphoSitePlus Substrates of Kinases
Set type: kinase
Association: substrate-kinase associations from low-throughput or high-throughput phosphoproteomics data
Measurement: association by data aggregation

protein kinase D2. The protein encoded by this gene belongs to the protein kinase D (PKD) family of serine/threonine protein kinases. This kinase can be activated by phorbol esters as well as by gastrin via the cholecystokinin B receptor (CCKBR) in gastric cancer cells. It can bind to diacylglycerol (DAG) in the trans-Golgi network (TGN) and may regulate basolateral membrane protein exit from TGN. Alternative splicing results in multiple transcript variants encoding different isoforms. [provided by RefSeq, Jul 2008] (NCBI Entrez Gene Database, 25865)

Genes (10):
- CIB1 (calcium and integrin binding 1)
- HDAC5 (histone deacetylase 5)
- MARK2 (microtubule affinity regulating kinase 2)
- PI4KB (phosphatidylinositol 4-kinase beta)
- PKD2 (polycystin 2, transient receptor potential cation channel)
- PRKD1 (protein kinase D1)
- PRKD2 (protein kinase D2)
- RIN1 (Ras and Rab interactor 1)
- SET (SET nuclear proto-oncogene)
- SSH1 (slingshot protein phosphatase 1)

Link: http://www.ncbi.nlm.nih.gov/gene/25865
